# CD8+ T, small intestine

Organism: Homo sapiens
Source: Human Reference Atlas ASCT+B tables
Organ: small intestine

Gene markers (5):
CD8A CD3D TAGLN MGLL CD2

Protein markers (6):
- CD2 (CD2 molecule)
- CD3
- CD5 (CD5 molecule)
- CD7 (CD7 molecule)
- CD8A (CD8 subunit alpha)
- TCRab

Located in: Lamina propria/Gut associated lymphoid tissue (GALT)
